Prominent U wave
Homo sapiens, Human Phenotype Ontology gene annotations

Increased amplitude of the U wave, defined as an amplitude greater than 1-2mm or 25 percent of the height of the T wave.

Identifier: HP:0025072
Synonyms: Increased U wave amplitude
Parent terms: is a Abnormal U wave

Genes with this phenotype in their diseases (4):
- CLCNKB (chloride voltage-gated channel Kb): Gitelman syndrome (ORPHA:358, very rare)
- KCNJ2 (potassium inwardly rectifying channel subfamily J member 2): Andersen-Tawil syndrome (OMIM:170390); Andersen-Tawil syndrome (ORPHA:37553, occasional)
- KCNJ5 (potassium inwardly rectifying channel subfamily J member 5): Andersen-Tawil syndrome (ORPHA:37553, occasional)
- SLC12A3 (solute carrier family 12 member 3): Gitelman syndrome (ORPHA:358, very rare)
